NIPSNAP3B
Homo sapiens, miEAA, NPInter mature

microRNAs (10):
- hsa-miR-1243
- hsa-miR-127-3p
- hsa-miR-130b-3p
- hsa-miR-34a-3p
- hsa-miR-34c-3p
- hsa-miR-449a
- hsa-miR-449b-3p
- hsa-miR-507
- hsa-miR-557
- hsa-miR-764
